Organism: Homo sapiens
Source: Harmonizome dataset GO Cellular Component Annotations
Set type: cellular component
Association: gene-cellular component associations from curated gene annotations
Measurement: association by literature curation

Genes (22):
- MRPS18C (mitochondrial ribosomal protein S18C)
- MRPS9 (mitochondrial ribosomal protein S9)
- MRPS14 (mitochondrial ribosomal protein S14)
- MRPS18B (mitochondrial ribosomal protein S18B)
- MRPS11 (mitochondrial ribosomal protein S11)
- MRPS6 (mitochondrial ribosomal protein S6)
- MRPS5 (mitochondrial ribosomal protein S5)
- MRPS2 (mitochondrial ribosomal protein S2)
- MRPS28 (mitochondrial ribosomal protein S28)
- MRPS22 (mitochondrial ribosomal protein S22)
- MRPS17 (mitochondrial ribosomal protein S17)
- MRPS35 (mitochondrial ribosomal protein S35)
- MRPS26 (mitochondrial ribosomal protein S26)
- MRPS31 (mitochondrial ribosomal protein S31)
- MRPS33 (mitochondrial ribosomal protein S33)
- MRPS24 (mitochondrial ribosomal protein S24)
- KGD4 (alpha-ketoglutarate dehydrogenase subunit 4)
- MRPS18A (mitochondrial ribosomal protein S18A)
- MRPL42 (mitochondrial ribosomal protein L42)
- MRPS15 (mitochondrial ribosomal protein S15)
- MRPS16 (mitochondrial ribosomal protein S16)
- MRPS21 (mitochondrial ribosomal protein S21)

Gene set: mitochondrial small ribosomal subunit
The smaller of the two subunits of a mitochondrial ribosome. (Gene Ontology, GO_0005763)
Link: http://amigo.geneontology.org/amigo/term/GO:0005763
